cyclin D1-CDK4 complex
Mus musculus, Gene Ontology annotations

A protein complex consisting of cyclin D1 and cyclin-dependent kinase 4 (CDK4). Cyclins are characterized by periodicity in protein abundance throughout the cell cycle. Cyclin-dependent kinases represent a family of serine/threonine protein kinases that become active upon binding to a cyclin regulatory partner.

Identifier: GO:0097128
Parent terms: is a cyclin-dependent protein kinase holoenzyme complex
Aspect: cellular component
Evidence codes: IBA biological aspect of ancestor; IEA electronic annotation; IPI physical interaction; ISO sequence orthology

Genes annotated directly (2):
- Ccnd1 (cyclin D1): part of, IPI PMID:17948060; IEA; ISO
- Cdk4 (cyclin dependent kinase 4): part of, IPI PMID:17948060; IBA; IEA; ISO
